RUVBL2
Homo sapiens, Harmonizome dataset NURSA Protein-Protein Interactions

RuvB-like AAA ATPase 2. This gene encodes the second human homologue of the bacterial RuvB gene. Bacterial RuvB protein is a DNA helicase essential for homologous recombination and DNA double-strand break repair. Functional analysis showed that this gene product has both ATPase and DNA helicase activities. This gene is physically linked to the CGB/LHB gene cluster on chromosome 19q13.3, and is very close (55 nt) to the LHB gene, in the opposite orientation. [provided by RefSeq, Jul 2008] (NCBI Entrez Gene Database, 10856)

Link: http://www.ncbi.nlm.nih.gov/gene/10856
Set type: interacting protein
Association: protein-protein associations by co-occurrence of proteins in complexes recovered using IP-MS
Measurement: protein complex by immuno-precipitation followed by mass spectrometry

Genes (1):
- H2BC3 (H2B clustered histone 3)
